Relations of Homo sapiens ZMAT3 in MSigDB transcription factor motif sets, through Pathway Commons

ZMAT3 has its expression controlled by ELF2; ESRRA; ETS1; ETS2; ETV7; FOXO4; GABPA; GABPB2; KAT2B; MYOD1; REPIN1; TCF3; TFAP4; TP53 [PMID 17982676].